Organism: Sus scrofa
Source: Gene Ontology annotations
Aspect: biological process
Evidence codes: IEA electronic annotation

Genes annotated directly (1):
- VPS54 (VPS54 subunit of GARP complex): involved in, IEA

GO term: neural tissue regeneration
The regrowth of neural tissue following its loss or destruction.
Identifier: GO:0097719
Parent terms: is a tissue regeneration
